# intracellular part (part 1 of 3)

Organism: Homo sapiens
Source: Harmonizome dataset LOCATE Curated Protein Localization Annotations
Set type: cellular component
Association: protein-cellular component associations from low-throughput or high-throughput protein localization assays
Measurement: association by data aggregation

Any constituent part of the living contents of a cell; the matter contained within (but not including) the plasma membrane, usually taken to exclude large vacuoles and masses of secretory or ingested material. In eukaryotes it includes the nucleus and cytoplasm. (Gene Ontology, GO_0044424)

Genes (7677):
CERS1, KRT72, RAB10, GBP4, PREX1, SREBF1, HSD17B2, MGA, EGR1, SFXN3, SENP8, KIF25, OAS2, MCCC2, UGT2B28, MRPS30, PRSS23, ZNF200, FOXN3, MTHFR, SLC2A12, GRK4, ZNF648, RAP1B, GRAP2,
WDR44, MANBA, CDC25B, LAMP1, MYCT1, HIF1A, RPTOR, COG6, SREK1IP1, IAPP, POFUT2, SPANXC, LSM7, SNTG1, PBK, BECN1, S100A6, ZNF532, SPAG5, ARHGDIG, ZNF311, SP4, GGPS1, JRK, ERCC6,
ASF1A, CSNK2A2, EIF2AK2, MSRB2, APBB2, CREB3L3, SPPL2B, EPHA5, CERK, PSMA2, CACNB1, GSPT2, FMO2, PRDX1, UBE2E1, TRIM10, ZBTB20, UHRF1, SDF2L1, ZNF341, BAZ2A, FANCC, FAM32A, ZNF256, RAB3C,
HBE1, NEU4, TOMM20, DNAH3, LAMA5, MSTO1, MRS2, EPHX2, CLASP1, CCDC39, SYN1, WDCP, PPARD, DHRS2, CACYBP, POLD2, REG1A, DPRX, MCL1, TIMM17A, URB1, CCNG1, SH3TC2, FTSJ1, H2BC26,
GRID2, MRAP, STX12, ZIC4, KCNV2, GOSR2, HEXIM1, RAC1, TECR, NET1, MCM8, HAUS6, SMN2, KLHL1, COX8C, COPG2, SGPP1, NEFM, DEPTOR, PDE8A, RRP12, AHCYL1, LACTB, MTMR7, SIRT6,
AOPEP, FBXO2, RTN4, PPP1R9B, PDE4DIP, ITGAM, HADHA, TFEC, PYGO1, CRABP2, ATP5MF, MGAT2, ATF4, NME3, SLC35D2, AMIGO2, TMEM243, UBA6, IDS, NAAA, HELZ2, DNAJC3, DR1, TST, KPNA4,
GLIS1, FCHO2, UPB1, PLCB3, KYAT1, TXNIP, IER3, SAP130, SLC25A16, RGS7, LAMA2, CRYM, MEIS2, GMPS, SLC25A31, SLC13A3, OBSCN, DDX19A, BICD1, MCRS1, SMARCC1, BAZ1B, PPP5C, CENPH, LAP3,
MTOR, XYLT2, PPP6R3, UPK1A, GSTA5, UPF3A, CAPZA2, STON2, CABP1, CA5A, JAK2, PCDHA1, MYO9B, DVL3, FKBP14, TRIM13, BMP1, TULP3, LYSMD3, USP24, AP3M2, SLIT3, ZMIZ2, PRCC, MYCBP,
RAD51B, RGS8, PYGB, TBX1, BCL7C, FOSL1, MAPK8, HSPH1, SDF4, SPRR4, NOSTRIN, VPS13D, TGM2, MAP1LC3B, HMGCS2, SERPINB8, FARS2, SCMH1, MTTP, EIF2B2, POR, SULT1C2, HMG20B, DDX1, PSD2,
AGPAT5, IDH3A, ZNF644, ARID5B, MRPS6, SETSIP, MLKL, POP7, FRMPD2, TRIM48, NUDT1, SUPT4H1, SNX29P1, CASP8AP2, ABO, SFXN1, RIPK2, WWTR1, PIAS1, CXADR, SYNPO2, HERC6, EPRS1, LATS1, TAP1,
GLCE, RPS4X, CDK8, LONP1, PIAS2, ADAP2, BRF1, LGALS8, HMG20A, AKR1D1, GATAD2B, TSC22D1, HAO2, ACOT12, ELK4, KCNQ2, MMP16, LZTS1, PPP6R1, NKX6-1, SNX15, TNFRSF6B, BDNF, ACSL5, UBTF,
MAP7, ATRAID, IARS2, PHLPP1, CTLA4, CPO, TOP2B, RICTOR, MPHOSPH8, AMFR, FOSL2, RNF141, HNF4A, PRPF4, ZBTB7A, ARL2BP, PARD6B, PSMA7, MYO18B, ZNF253, GAL3ST1, TAF1A, SLC39A8, GPHN, E2F4,
SRSF12, PANK1, ARPC1A, STK17B, IGF2BP1, TRIM37, ZNF500, EIF3E, CKB, GID8, ATP4B, TBCA, APOBEC3G, INPP5B, ZNF394, ZNF189, CYLD, APOE, ZFP91, GRK3, TRPV1, INPP4A, RCC1L, LMTK2, PADI2,
URGCP, BGN, IMP3, PIDD1, TCF12, KRT19, CNNM2, UGCG, CNDP1, HOXD12, ABCB8, NSMCE1, BAG3, ZSWIM2, HOMEZ, TPMT, SINHCAF, RPS6KA3, SERP1, THAP7, MRE11, GLTP, GGT1, BRSK1, COX7A2,
EAF2, ANKS1B, IL15RA, COG5, ZBTB16, ESPL1, IGF2R, POLR1B, HSPB1, EIF2B5, PCGF6, GCAT, H2AC8, ING3, MYLIP, TM9SF1, ICA1, PRICKLE1, COX10, ZNF77, HEYL, FOLR1, CRY2, POLH, DDX59,
FAAP24, ARHGEF4, UBL4A, ABLIM1, TMEM143, FIS1, RIN3, MIEF1, TNFRSF8, RRM1, CCNB1, HBB, LEMD1, TSR1, PNRC1, SLC18A2, ANXA10, DAZ3, SEC22C, PITPNA, MCAT, NUCKS1, GEMIN4, TRIM6, PCK1,
DSCR8, NDUFB5, ZNF550, UPF3B, PLN, SNX1, PDHB, MYPN, SGPP2, SECISBP2, TULP4, CIRSR, EIF3C, HPS3, ITGB1BP2, KLHL25, JPT2, SOX2, AFG2A, ZNF787, DARS1, APLP1, USP49, ATP2C1, SLC30A6,
UBP1, CLUH, GPC2, NEURL2, CNOT3, TRIM62, GALC, GRPEL1, ZNF271P, PDE4D, RADIL, PEA15, RPGR, NFYA, DGKH, EIF3D, FSCN1, AKT2, PSMB3, ALS2CL, MTHFD1L, CPED1, ZNF792, MYO16, PEX6,
SHROOM3, PEX5L, AHNAK, ACSBG1, ECI1, SLC30A7, VPS4B, ARVCF, ZNF217, PTGIS, BTBD19, PYCR1, TLK2, DNPEP, DUSP3, MAN2C1, DDB1, COA6, LRRC10, HSF4, SYT4, PHF8, PTRH2, MT3, CXCL11,
AR, DGKB, B3GNT1, UBXN11, WIPI2, PDLIM7, HAND2, ATAD3A, ZNF414, ILK, CDC73, TNPO3, ATP1B3, ERCC6L2, RAB36, PAQR8, VSNL1, PSMB2, ITGB1, MGAT1, REST, CA3, CPAP, SIM1, IDE,
SCEL, FOXI1, RAB11B, MCOLN3, PRDM10, RGS11, IQCK, EDEM3, EGF, MBNL1, ETS2, B3GAT2, TADA2B, KRT38, SULT1A1, NPHS2, FGF22, CYP7B1, TBXAS1, H2AZ2, ORC5, MCM3AP, DPY19L2P2, AIFM3, PLK3,
MGST2, ATP2A1, SHC1, GPAA1, POU3F4, ZNF484, ZFYVE28, BTBD1, VEZF1, GCSAM, KHDRBS1, PPP2CB, BUD23, EIF4E, RPS23, AK3, NUCLEOLIN, STK4, SMC4, MTMR14, BCL2L1, CHN1, SOX1, RFX2, CTCF,
TAS1R2, ADORA2A, EIF3L, NECAP2, FABP7, AIFM2, SORT1, HOOK3, TNFAIP3, GOLGA6B, RRP15, ABLIM2, CBFA2T2, LAPTM4A, SCAND3, PRDX2, RORC, STS, FAM170A, HOXA10, FAH, ZFP36L2, POLQ, ZNF233, LALBA,
AGL, RCN1, MICB, ADRM1, BAP1, CTSZ, WDR18, FLOT1, LENEP, GALNT15, TAF2, TRIM3, BFAR, MTRR, SCRN1, TMEM98, RAB31, IFFO1, TRIOBP, PTK2B, CC2D1A, DTNBP1, IARS1, B4GALNT3, TCERG1,
CXCL5, AKNA, TPR, GATA5, ETFA, PAM, ZNF134, FASN, PATL1, MAGEA10, ALDOA, MRPS33, MAGOH, PTPRR, DCTN2, PPP1CC, MYO1E, USP33, VASP, DVL1, RNF5, YY2, MMP28, RNPC3, GTF2H4,
EVX1, PAQR7, SLC37A4, TDP2, TAF6L, PDE3B, GLG1, NRF1, NOL8, PSMD7, RBCK1, PMS1, NDUFS6, GGA1, CNST, XPC, SLC25A25, HSD17B8, POLR1A, PRKAA2, PRDM11, MAPK8IP2, FUT2, RPS6KB2, MICA,
BDKRB2, ZNF25, BACH1, PDCD7, AKT1S1, BMX, ANKMY1, GNAI2, PTF1A, BEST1, USP16, CNTN1, CLCN5, METTL3, NNMT, HNRNPK, SDCCAG8, BOK, ITGAL, CIAO1, GIMAP7, CDKN1B, BAZ2B, UTP14C, ZNF547,
CCNY, CAV2, PCDHA5, SCYL3, UBA5, CASP10, ZNF473, NDUFA7, ATF6B, HOXB4, TUBG1, NDUFB1, CCN5, PTPN22, MARCHF8, HEXB, USP12, ATG5, KCTD13, CYP2A13, CHD4, RNF8, LSS, TYROBP, COL6A1,
PNO1, S100PBP, MLF1, NLRP6, AIP, RBP1, SEC62, ETS1, DPP9, TFAM, NDUFA1, TXN2, YIF1A, ARHGAP36, SCRIB, ZBTB49, DRD3, SNRNP40, SLC6A3, EP400, ERCC5, DNAJC5, GJB1, COQ6, CSNK1A1L,
RPS3A, NXF1, MRPS34, GRSF1, FER, PNMA3, DOCK8, BLOC1S3, NHP2, ERAP2, HABP4, PRR13, NT5C1A, PLCG2, PARK7, APBA3, UBE2I, GALNT17, UPF2, TBX5, TIAL1, RFC3, HNRNPU, RACGAP1, CD2AP,
OSR1, FUT4, NCOA1, AZU1, CCDC18, FAM3A, EFCAB6, ANKRD23, TUB, SQOR, ANK1, TEF, HBP1, SSTR3, CAPN10, C1QTNF12, MCFD2, ASS1, HOXD8, PTDSS2, TRAK1, DUX4L1, KIF5A, HNF1A, POU6F2,
TOX4, LGALS2, MLH1, TGIF2, MORN4, PLXNB3, PPFIA1, SMARCE1, MSANTD4, GORASP1, GNG7, SHISA5, PLEKHA8, MBD3, TBC1D2B, NR4A2, UTP15, CETN1, ZYX, AP3B2, RND2, COPZ2, SFSWAP, USP20, RAD21,
ITPKA, RAB6B, DUSP18, MNT, VRTN, RAD1, CIMAP1A, ACOT4, VPS11, PAPPA2, GPT2, HOXC12, RTN2, TGM5, PYCARD, DEFB118, EXOSC7, TNFSF12-TNFSF13, SNX3, SHPRH, NEIL1, S100P, FRAT2, CTH, OLIG2,
HPS1, GABARAPL2, KIF18A, PTP4A2, STIM1, E2F7, BHMT, DIDO1, GPN3, MID2, WDR74, IFITM3, TFAP2C, DNAJC14, PCDHAC1, KLHL4, NEK11, TSPY3, UBD, MAD1L1, SRP72, ATF7IP, SEC61G, BEGAIN, RAI14,
CDKN1A, ZFHX4, GLRX2, PPM1J, TLE5, MYSM1, ZNF781, POLR3H, MYBPC3, KRTAP4-5, CTNNA2, RBM15, HYCC1, CHIC2, CDC16, CRKL, PRPF6, ALOX12B, NOP53, FGR, ZNF322P1, SOX30, COP1, RGN, FHL1,
CDKN2AIP, CDC34, PHOX2B, TAF5, CAPS, MSN, THAP5, MAZ, STARD5, R3HDM2, TAF11, RBMY1F, GHITM, ATP5MG, CHN2, GSTA2, ERC2, PKN2, SRPK2, AP3S1, ALG2, SIN3A, NDUFS8, ETV1, ZNF146,
ESM1, AP3B1, MIS12, VPS29, CHAT, NDEL1, ANP32A, INSM2, ABCB7, NIP7, VSX2, RAD9A, PPFIA2, ULK1, EHHADH, MARK4, NOTCH1, CTBP2, SULT1E1, ZNF585A, BNIPL, MDM2, HMGA1, GP2, CENPC,
GNGT2, BCO2, ALG10, TLE2, RAPGEF1, TUFT1, GTF3C4, MBNL2, IRAK2, AKAP17A, FNTA, NSMAF, GNPAT, DNAJC6, PDCD5, NR1I2, GATA6, ACSS2, DLC1, SDS, CERS5, DGUOK, RBX1, NFX1, FZD3,
FAM9B, RNPS1, KPNB1, GPAM, ARID1A, KIFC3, AK5, PHPT1, NR3C1, ENTPD4, TEX14, SERPINB1, CCNE2, TXNL4A, CPD, MICAL3, P2RY11, AIF1L, SNCAIP, GSR, HAGH, NFYB, FGB, DIABLO, BSN,
POMC, KAT5, ARFGEF1, GRIK5, FBXO11, MRPL47, RBM22, VWA5B2, CTBS, HSD3B1, RD3, FHIP1B, KIFAP3, BARHL1, WAS, HIGD1A, CLN3, PLA2G12A, ADH4, TENT4B, DNASE2B, MAN2A1, F5, UGT1A9, ADRB2,
PEBP1, TMEM185A, EPB41, CLCN1, S100A14, SATB1, DDX31, ZBTB5, IRF7, AURKC, NOP56, PKP1, GNL3, SBF1, SPTLC2, CS, CRIP2, GCDH, MRPL42, CIDEB, PRDX3, PTBP3, JPH1, FHL2, P4HA1,
ARPP21, PRIM2, PTHLH, MT1X, KRT32, SUOX, RCAN1, PKNOX2, RGL4, DGKA, THAP11, APLF, PSMC1, RWDD3, PCBD1, ATP6V0C, SMC5, LTC4S, INTS6, XDH, SAT1, STAG2, GOPC, MSH5, SPDYA,
GPNMB, MYH2, ARHGAP10, NEU1, CNOT9, LMX1A, PAGE4, THOC3, KALRN, CA1, ATP1A1, CDH23, GNPTG, TRIM25, AOAH, EPN1, PTCH2, CAMLG, NBN, HTRA2, RPL12, IPO8, CA5B, TPM4, AAAS,
UTP25, PLPP7, DCT, TTLL13, CCT6A, TPSAB1, PCDHA8, XPNPEP3, CNKSR1, ELF1, MAP3K14, FOXN2, ZNF527, TAPBPL, TSN, GFPT2, ZBTB4, APPL1, NDRG4, GSDMA, ANKRD12, PLA2G7, UGT2B7, ICAM1, ABL1,
ADD1, CNOT8, PACSIN1, ZBTB25, LSG1, PSME3, OSBPL1A, FANCM, TIMM13, ADAR, APPBP2, SMPD3, TNRC6A, MBP, HMGCS1, SLC30A4, SERPINB12, DLL1, NIN, TIMM9, COX16, RAB8A, SLC30A8, TOMM70, CLN8,
VPS37A, BRAP, UQCRFS1, MAK, EIF4ENIF1, SNAP29, S100A1, ZNF148, HMGB1P1, ZGPAT, CAPZA3, UTP18, RBM17, SRPRA, STAM, MAX, FAM107B, PTGER3, COQ4, BCL6B, C2CD4A, DNMT1, PMEL, TIAM1, PSMA1,
SNTB1, HNRNPA0, NIT2, WASF2, MMP23B, ZNF562, NES, RBMX, GSN, NAP1L4, SDCBP2, PRDM16, BAALC, ABCF2, COX6B1P3, NANOGNB, STK17A, GNE, DLX3, CD320, UGT2B4, HNMT, UBQLN4, STK39, SLC25A38P1,
KIF20A, ASRGL1, EPM2A, HR, BMS1, FOXM1, MBD2, ATF3, PAX8, KDELR2, ST8SIA5, HNRNPH2, SYT9, HSD17B1, GTF2F1, ESF1, POLR2H, MTPAP, ZNF566, HNRNPH3, MRPS25, RBM39, PAPSS1, CHRAC1, FOXP2,
PNP, ODAD2, ZCCHC14, MAFB, RDX, RPF1, ZNF236, ZBTB38, ACSM2B, TK2, CYP2F1, PDHA1, RPL27A, APEX1, MAP7D1, SIGMAR1, MTF2, PAWR, HDAC6, CREB3, ARSL, DNASE1L3, DUSP15, SYNJ2, ACTR1B,
EIF1AX, STAT4, APP, MACF1, CHUK, KCNJ12, PXMP4, PAIP1, CYP8B1, MRPL40, PDCL3, SNX5, SURF6, WDR48, NDUFA9, SRSF9, ESRP1, ZFHX3, RAB35, KRABD2, EXOSC1, PSMA5, NAA15, KCNH2, CTSB,
ZIC5, SF3B3, RPSA, NR1I3, CHML, CCHCR1, SMAD6, DTNB, FUT7, PSAPL1, PSMD4, ALX4, SPANXD, HACL1, EML4, CCT6B, GTF2IRD2, PEX1, DUOX1, WDR33, RCHY1, MGAT4A, CHGA, ACSM3, BCAT2,
SPAG9, MICAL2, GCOM1, OCA2, B3GNT7, PHC1, AASS, RAF1, ZBTB21, CLPX, PURB, SCRT1, ZNF124, NAP1L2, PSMB7, HYAL2, CD79B, GAPDH, BACC1, RTRAF, SKP2, VPS52, CAPRIN1, CTNNB1, ZNF81,
CSRP2, BCL3, KDM2A, RAD23A, USP48, PHYH, USE1, CDC14B, TM7SF2, MDN1, SPAG16, DEFB126, AVPR1B, CCDC59, MRPL16, EEF2, SUMO2, BTAF1, CST7, FOXP3, SYT2, MRPL22, IL16, SYPL1, NMRK2,
ACSL4, ELF5, MED26, SOD2, LGALS14, ASZ1, AKAP7, UCP2, OCM2, LMCD1, SRPK3, SLC9A7, ATP6AP1, SEC22A, DNAAF4, CTBP1, HMGN3, STAP2, RRAGB, LMAN2, SPACA1, FOXR1, CYP2C8, SOX7, CTDSPL,
SMAD5, HSD17B12, NUPR1, BCAS1, STK32B, GALK2, HIPK3, ATP5ME, NUDT6, SLC25A11, COG7, HEMGN, SMC6, INO80, OXT, GALNT3, DCTN3, PABPC3, ARG2, ZBTB10, NLRP2, KPTN, CYP24A1, DMD, SLC11A2,
CH25H, SYS1, CALB1, SSX5, BEX3, BLOC1S6, SLC25A14, FBH1, SH2D2A, HIRA, ZNF713, NAPG, HOXA3, RDH10, ATAD3B, HNRNPD, USP37, CYB5R3, ITPR3, EXOSC8, CLCN7, ATG7, ZMPSTE24, NPM1, ACOT9,
RPGRIP1, MSX1, UNCX, HDLBP, GOT1L1, CD38, SECTM1, NSG2, TMEM132A, CCND1, RUVBL1, IRAG1, MADD, PCLAF, MRPS17, RALGDS, SORBS1, NCAPH, POLDIP2, JARID2, SLC25A17, TXNDC2, DAB1, CAMK1, MCM10,
THYN1, NDST3, CP, DDX39A, PSME4, MPHOSPH10, BET1, DCP1B, ARL6IP4, CENPU, CES2, PLIN3, RPA3, COPA, RNF208, TMEM91, ERG, PNPLA3, VOPP1, GMEB2, CBX8, ABCC9, H3C1, DYNLL1, CBX6,
MTMR12, CCNB3, SPG7, GSTM2, CDC42, HINT2, PLA2G2A, PRKD2, ZNF572, CYP2B6, UPK3A, SULF1, PHKG1, SYT11, KLK7, GAK, PPARG, TPSD1, SYF2, AQP6, SSX1, PPFIA3, KRT35, VLDLR, ZNF512,
ZNF576, PEX16, CALB2, CARS1, ACIN1, ATG12, HELZ, SRSF8, PICALM, MTM1, DMC1, TRAPPC14, RNF144B, SYTL5, TEN1, MYCN, ANXA7, PIK3AP1, NUTM1, CNP, RHOB, CMA1, MATR3, GOLT1B, ATXN1,
NEDD9, OTOF, ZNF266, EBF4, ALG5, MAGEA4, PMAIP1, FLG, APEH, RPS6KA4, CYP11B2, PPM1D, POLR1H, RAB37, B4GALT6, RCOR1, NOP58, ASAP2, CALY, ACTN1, OGT, RXRG, KLK13, MAP1LC3A, ZNF212,
TPM2, ZNF536, GRHL3, SPINK4, ZIC2, SNX6, PAX5, NT5C1B-RDH14, STRA6, GAREM1, KLHL18, RAD23B, PPP2R5A, UBQLN2, TRAPPC1, EPB41L1, GDA, MRPS35, TJP1, DLK1, KIF3A, ACER3, CAVIN2, IGFBP5, DMRT1,
BUB1, PSPH, BBS2, PLEKHH2, STARD3, SYNPR, FAR1, GIMAP4, MPG, CRYBG1, MRPS16, PCSK4, CMSS1, GCNA, OPTN, BLMH, GET4, PDP2, HP1BP3, PNPLA8, CD209, ILF2, SEPTIN2, MTFR1L, ZNF165,
HDAC9, CENPM, OSBP2, MARK3, MAN1A2, PARP1, NFATC4, IL18, SIAH2, AKR1E2, ACTL7B, PIN1, TCOF1, PACS2, HS6ST3, CDK13, MRPS21, PRP4K, MAP4K2, ZNF263, TELO2, DDIT4, IFIT3, ELK1, GAB2,
CATSPER3, AASDHPPT, ZNF682, GZMH, PNN, CTNNA1, EGR3, FBXW11, SURF4, RPL11, LAPTM4B, DIMT1, MARK1, RBM48, APOLD1, CALML6, ZNF318, FABP2, TSLIG3A, UBR4, PSMD10, HMGA2, CHEK2, CHODL, TCF7L2,
AVEN, CYB5A, ABCG8, ALX1, CHTF8, GNB5, RSL1D1, RNF128, POLR2J2, H2AX, ARSA, EIF2AK1, CERT1, GLB1, ZBTB26, KLF7, TCAP, ALOX15, RHOQ, FGFBP1, WTAP, NKX2-3, CRX, EPAS1, MAPK3,
HOXC10, FKBP10, SRI, B3GLCT, MTMR9, PIGH, NDE1, KLHDC1, NRBP1, CASP4, NSL1, LOC145783, DKK3, IDO1, CYGB, RAB7B, NCAPD2, FOXL2, GRIA3, WDR12, SEC24D, SF3A3, UGT1A4, ZNF213, NCF1,
RNASE4, DTX2, LAGE3, RAB23, DOK1, PAFAH1B1, GRHPR, ADH1B, CYP2E1, ZNF407, ABI2, SH3KBP1, OXSM, NFIB, ADH6, TTN, RFC1, SLC27A5, MORC4, LTA, NR2C2, CFAP43, MYO1A, PLEKHN1, SLC30A3,
TRAF6, KIF24, PSMC4, ECSIT, VPS33A, SNAPC5, AHRR, ZNF398, SLC25A47, ACYP1, HSFX2, AP3S2, MEF2D, RIPK4, CUX2, SLC9A6, ZNF395, RAB21, PRMT1, SH3GL1, ZNF24, CSE1L, ZNF853, ELMO3, WFIKKN1,
RAMP3, KCNG4, HSF1, RAB3A, SPCS3, AKAP10, ALDH2, GATD3, URI1, FKBP5, B4GALNT1, RPA2, ASB2, CAPZA1, ZNF785, TCEA3, KDM4C, SLC17A6, POLK, L3MBTL2, TBR1, RAB8B, HOXA9, IGFBP7, EIF2S3,
GGH, APOA1, DENND4A, NF2, SIX3, ATXN3, KIF22, NUP50, DCANP1, ZNF660, ZSCAN10, STRN, DLX1, SAFB2, HMBS, DBNL, PRKAR1A, HOXC6, LHX3, PIP5K1A, ZNF285, COG1, CUL5, POU6F1, HLA-DRB1,
CLDN14, MCF2, CYP4B1, CCR3, TFG, SIK1, BAG4, SSRP1, ZNF366, BRPF3, RPH3A, GATA1, BTF3, GZMK, MAPK10, MMP14, TRPC4AP, CPSF2, NDRG2, ALOX5, KCNRG, RAB15, KIF20B, ZNF300, IMPA1,
SSX2, B4GALT4, KDM3B, POLL, HSD11B1, GET3, CYP3A4, PHKA1, WDR91, ANKH, PENK, FBXO25, CLGN, IL24, TEP1, STMN2, SHOX2, ARIH1, GANAB, WDR7, FUBP1, C1orf35, MYRIP, REN, PRCP,
CAPZB, ZC3H8, COA4, THY1, BRD3, CAGE1, RNF39, ZMAT4, PLP2, MRTFA, CIDEC, XPO4, CHURC1, PHTF1, DCTN6, PPP1R16B, MAPK12, AP2A2, ISG20, RCE1, STAB1, CPB1, NCAPD3, ZNF367, CDK3,
CFAP46, SLFN11, CDX2, GCM2, DUSP14, FOXP4, UBL3, DRG1, CHD3, SYCP1, SYNGR1, ANKRD27, RFX1, CSNK1D, AGO1, RPLP2, PADI1, ZNF501, SLC2A4RG, PRNP, IDI1, DAPK1, ZNF684, MARK2, CASQ1,
S100B, VPS26A, CRYBB1, KNL1, SENP7, BRIX1, NMNAT2, ALDH1B1, NAP1L3, OSBPL2, EIF3J, UCP3, CD1C, KIF1A, ZMYM5, IKZF4, CD68, MYOF, DUSP13B, SERPINB4, UGP2, SLC3A2, KRT4, TRIM32, ARHGAP32,
RPP40, PPM1G, PARP6, RAD18, SP8, TOR1A, BMI1, TAOK2, CTSC, MTERF1, CHAF1B, CDK6, ICE2P2, HNRNPUL1, ZNF267, PFKFB2, CREBL2, SCYL2, HLTF, MSMO1, MRPL21, ACAD8, RANBP1, SULT4A1, SP5,
BLNK, SSR2, DDX55, PFDN5, XAB2, LRSAM1, ZSCAN20, RGS14, EYA4, ARL2, DDAH2, POLRMT, ELAC1, TBXT, MRPS5, WAPL, INCA1, IRF5, STAG1, NCOR1, RNF7, EYA2, LCP1, TEKT1, YY1AP1,
RNF14, MRPL4, CAMKK1, LOXL2, BCL9, FRA10AC1, AGAP3, ORC6, CCND2, IRF2BP2, TNFRSF17, INPP5J, QDPR, AMD1, FOXJ3, DDT, AHSA1, ZNF202, SPMAP2, SNRNP25, CD207, EXOSC10, NUF2, EPO, SAMD12,
HMGCL, TPO, SLC25A30, ALG12, ZNF354A, UNKL, ETV7, PBX3, CARD11, GSTA3, AP1S1, DDX21, PPAT, PANK3, USP11, ZDHHC3, CDH22, DDX43, AP4M1, MRPL35, ABCB9, SCAND1, CREB3L1, ATG9A, GOLM2,
WARS2, CHCHD1, FBXL2, NRIP2, ZNF519, HBD, CLK1, MAK16, CHAMP1, ACADS, TWIST1, BHLHE41, DAXX, SLC22A1, MRPL34, ERLIN1, ZKSCAN3, IDH3G, LSM1, ADARB2, AP1G1, CASP6, CXCL14, CTNNAL1, ZNF358,
CYP2A6, FN3KRP, PLOD3, ARSD, BTBD7, TIMM50, DTD2, IGF1, TP53, C1QTNF7, SERPINB13, ERAP1, TTLL5, CNNM4, PDE3A, ACTR3B, FAHD1, NICN1, FANCD2, YTHDC1, THRSP, TNPO1, FMN1, RXRA, MAPK11,
G3BP1, NCF4, PDK3, AMPD1, MRPL11, USP6, BACH2, CES1, GNAZ, FKTN, CRYBA1, ALCAM, PTPN6, LHX4, UQCC1, C1QTNF9B, PPHLN1, TMEM43, ACADM, UBA7, CYCS, HOXC5, TPI1, DHCR24, PLA2G15,
FNTB, IPO9, OTX2, TKT, MAFF, H2BC14, DHFR, NIPBL, ZNFX1, HMGN2, H2BC17, RAG1, ZNF112, HNF1B, PDK1, MAGEA11, EIF2B4, FGD1, DAZ2, CCDC6, CCT3, LFNG, DNAJC30, SCIN, UGT2A1,
GLS2, GTSE1, MRPL14, PRKCA, NFYC, YWHAH, CEP70, UBL5, USP9X, HMGB2, BBS5, BTBD2, RAB17, CRYGD, CLN6, GRK1, HAO1, SEC63, SMG9, STAT1, KMT2D, SLC6A16, ZNF75A, RHOH, S100A16,
PSMD8, XRCC3, STX7, PSMF1, DCAF10, MFN2, RPL34, ZFP30, SH3BP2, MTMR3, PDIA5, PPIB, NOL12, ANAPC4, RPL10L, AFF2, ECT2, PRAM1, SLAMF7, VGLL4, TH, NR4A3, ZMYM3, TMF1, CD81,
MTO1, ANG, EFTUD2, DAD1, ANKRA2, RNF6, MAP3K5, CAPN2, SSX2IP, NPHP3, AP1S2, STMN1, HNRNPDL, NKX3-1, ZFAND5, PSRC1, CABP2, BBOX1, ERGIC3, GPBAR1, CENPB, RALGAPA1, EXOC6, NLE1, ADNP2,
HUNK, SEM1, MCM7, PPM1A, TPST2, GCNT3, GOLIM4, NR2C1, PHF12, ZSCAN21, DUX4L17, RPS6KB1, CLCN3, ANXA9, HOXB2, TCF23, NCOA5, RBP4, TIMM44, DCP2, NOP9, LSM6, TMEM168, PCSK5, STOM,
VAV1, NOTCH4, VPS35, ARHGEF2, DNAJC7, HOXD11, GTF3C5, AWAT1, ZBED2, SPN, SRY, CTSW, BICD2, ZNF182, ATP5MC2, TUBB2A, TRIM41, CENPBD1P, DPF3, TMEM14DP, MRPL57, PPP2R3C, VPS72, EPS8, PPARGC1A,
VHL, SNRPD1, CYP19A1, KDM2B, MMEL1, RAD54L2, MZF1, PLA2G5, SIX5, CHD7, CAMK1G, NEK3, AKR1B1, FAM223A, ARHGAP35, RASIP1, PSMG2, KIF2A, RNF2, CITED2, SYT13, ZNF649, GFM2, EDC4, DTX3,
UXT, AFDN, PKNOX1, PRPF40A, PDE4A, NMNAT3, UBE2L3, SEC14L2, ITGB5, EIF4A3, AOX1, TGOLN2, SNX4, PDCD11, KLHL20, AVPR2, HDC, ESRRA, TERT, LCORL, E2F3, AFTPH, UTY, ASB8, RGS3,
MALL, OSBPL3, VAMP1, FBXO5, PPP2R3B, MMD, EXTL3, KRI1, HIVEP1, UBE2B, EMID1, SLC52A1, HEBP1, IMP4, CFH, COQ8A, B3GALT2, EXOSC5, RRP1B, RPLP0, RBM27, PARVA, AP1S3, CDYL, EEA1,
NFKBIB, RTCA, NPAS2, KCNAB1, MAD2L2, UROD, SMAD7, WAC, SNRPC, KIF11, PSMD12, CPNE6, TGS1, GOLPH3, RUVBL2, CRTC2, DSG2, LRP6, PSKH1, DSE, RAB40C, STK26, POLR3D, DGKZ, ATAD3C,
DYRK3, CDK1, CYRIA, PPA1, ZSCAN32, AKR1C4, ERGIC1, ZNF771, MSRA, TWF2, FNDC4, ATOSB, CCNO, CASP2, GABPA, PC, DOCK1, DUSP11, HOXC9, GRB10, GPBP1, RNASET2, AKAP11, CD3E, BCL2L11,
ALG9, VPS16, TAB2, EPHX1, ADGRF5, UGT1A8, APOL6, SNAPC2, B3GNT3, MARS1, BFSP1, ENO1, ZBTB43, SRD5A1, MGMT, ACBD5, RAB5C, TRIM16, DCUN1D4, FMO3, S1PR3, PABIR2, RCOR3, DERL1, SLC35G2,
STAT6, VNN2, BATF, CA6, DYNC2H1, AP1M1, ATP6V0A1, OLFM1, LIMK1, ARPC2, CDC14C, F13B, SNUPN, BAG1, PREB, CAPN1, ZNF140, PLCL2, EEF1E1, ELOA3P, ZBTB40, CLIP2, ANXA3, FADD, TXNDC12,
SIRT2, SCAPER, CWC27, CCDC91, FKBP1B, CNKSR2, ZNF334, MTRF1L, RELB, C1orf116, TMED10, ZNF419, SOX6, LIMS1, MAN2B1, MKRN3, CA7, PLAU, KIF3B, TAF9, ACTC1, TYRP1, PAX1, SLC6A5, CLU,
NUP37, MED15, XBP1, BRI3, MITF, SP140, IRAK1, ACOT7, RAB11FIP2, NOS1AP, RPL9, AFMID, VIL1, NCK2, HDHD2, ARF6, SLC35D1, PAPSS2, BABAM1, SOX13, SCRG1, PML, TNFSF14, RPL14, DMGDH,
MAFG, GASK1B, RIOX2, APIP, MBTPS2, RRAGD, MIPEP, CSRNP1, GORAB, ERLIN2, KLHDC2, TPSG1, TEAD4, CRCP, RECQL5, ZFP36L1, BASP1, SLC25A37, HIVEP2, CIAPIN1, USP6NL, HLA-DRA, ZNF273, DROSHA, RBMS2,
AKR1C3, SORBS3, CRY1, NOD1, IKZF3, FSD1, CAMKV, DYRK1A, PHF3, RNF25, ZMIZ1, ADD2, GTF2E2, MMGT1, SFMBT1, SASH1, CLOCK, CCNQ, KDM6A, ASNS, FOS, MAPKAP1, MAGED1, DIP2A, CDK16,
ZNF20, BRDT, RECQL, ZBTB1, USP7, PDSS2, NKX6-3, MYD88, RARB, FLT3, LYST, IGSF1, CEND1, ALAS1, DPM3, FGD4, THAP1, SLC30A2, CAPN9, HOXC8, HINT1, PRKDC, SLC25A40, FCER1A, TMSB15A,
COL6A6, RBMY1B, ZNF177, JMJD1C, BIRC5, NEFL, PDZD2, FAM184A, RLBP1, FAM3B, TOB2, RND3, CYP1B1, PTGS1, RABGAP1, CCL1, GCKR, MRPL41, RPF2, HIPK2, SSR3, CDH4, TMEM130, SRCAP, PMM1,
ZNF70, LPGAT1, TET1, MYCL, PGAP3, DLX5, TIMM10B, TRA2A, IGF2-AS, TENT4A, HIP1, DNAJA1, AIPL1, TNFRSF11A, IFI27, KCNJ16, BRCA1, VCY1B, DDX27, ADORA3, SKP1, HOPX, SEC11C, SOX11, PARM1

Link: http://locate.imb.uq.edu.au/searchpages/HumanGO:0044424.shtml
